Organism: Homo sapiens
Source: miEAA, miRPathDB GO Biological process mature

microRNAs (1):
- hsa-miR-146a-5p

microRNA set: regulation of interleukin-10 production
